# hereditary fructose intolerance syndrome

Organism: Rattus norvegicus
Source: Alliance of Genome Resources disease annotations
Evidence codes: IEA electronic annotation

A carbohydrate metabolic disorder characterized by recurrent vomiting, abdominal pain, and hypoglycemia that may be fatal after introduction of fructose or sucrose to the diet that has material basis in homozygous or compound heterozygous mutation in the aldolase B gene (ALDOB) on chromosome 9q31.

Associated genes (1):
- Aldob (aldolase, fructose-bisphosphate B): implicated via orthology, IEA based on ALDOB (Hsa)

Identifier: DOID:9869
Synonyms: ALDOB deficiencies; ALDOB Deficiency; ALDOB-RELATED CONDITION; aldolase B deficiencies; Aldolase B Deficiency; fructosaemia
Parent terms: is a syndrome; is a Fructose Metabolism, Inborn Errors
